# miR-101-3p.1

Organism: Homo sapiens
Source: TargetScan Human 7.2
Method: predicted from conserved seed matches in 3' UTRs; 8mer sites are usually the strongest, then 7mer-m8 and 7mer-A1

Predicted targets whose best site is 7mer-a1 (351):
HDAC9, ASH1L, FMR1, SCN1A, APC, FKBP7, RAP1A, SYT11, STX7, SPRY3, ATP2C1, C8orf44-SGK3, TNIK, HEY2, BACH2, LDLRAD4, FLI1, SWAP70, MYO1E, NETO2, LRRC1, ZNF704, PHF6, SOX6, FOXF1,
SESTD1, BLOC1S5, CTBP2, YWHAG, MTMR12, BRPF1, STARD8, TTN, ALDH1A3, NR2F2, TGIF2, MINAR1, KPNA3, TSPAN3, SORCS3, NYAP2, DNAJC2, TM9SF3, CRISPLD1, NSD3, VKORC1L1, VPS35, TMCC1, MEF2A, RALGPS1,
MAP3K4, PCSK5, DACT3, ABI2, ZNF366, ERBB4, ROCK1, PIK3CB, STRN3, ZFHX3, TSPAN12, DENND5B, KITLG, KRT222, CPEB1, UCK2, PEDS1, ANKRD12, ECE1, MBNL2, HDGFL3, ZBTB7A, PTPN4, PPP1R16B, ST18,
RAB11FIP1, PBRM1, MAP7D1, RASGRF1, ADAMTS5, TAB2, RNF139, VLDLR, SNTB2, KCND3, CAPN7, GK5, DMD, TBX18, BAZ2B, KCMF1, BRSK2, NAV3, RNF125, NAA30, TP53INP1, FRS2, PTPN9, ZBTB18, ARHGAP26,
PEX7, CAMSAP2, RGS17, KDM3A, LMTK2, RUNX1, SALL1, TFAP4, ATP1B2, EIF4G2, HNRNPU, ARID4B, TRAPPC8, FAXC, THOC2, UBR3, IGIP, EBF1, SHANK2, NR5A2, TOP1, LIFR, STRN, THBS1, CUL4B,
TSHZ2, ATP1B1, MAFK, ITCH, SNN, MAGI3, DNAAF9, STOX2, MARCHF3, PRICKLE1, EFNB2, TNRC6A, KLF12, PEDS1-UBE2V1, TMF1, RNF44, TMED5, OSBPL1A, SGK3, SUMO3, NID2, VCAN, ANTXR2, ZC3H11A, MEGF9,
CREBZF, CNTN3, FILIP1L, GOLGA4, TRIM71, ZEB2, SOBP, CCNG2, BTAF1, USP9X, PIP4P2, ITGB8, ENAH, ARPP21, PRRX1, LRP12, RNF111, RGMA, PNRC1, ELF5, MET, CCDC85A, NHLRC2, MYB, LARP4B,
NACC1, FBXL3, LMO3, IGF2R, ETV1, CUL3, ZNF638, IPO7, FOXP1, MGRN1, SSX2IP, TET3, NDRG4, GCLC, PANK1, USP6NL, UBE2V1, SELENOT, TGIF1, ARID2, FNDC3A, JPH1, ZNRF2, C19orf73, YLPM1,
PMM2, TENM3, ANKRD50, CXXC5, PHF3, FBN1, MSX1, KIN, SOX1, TES, C6orf62, FAT4, MCF2L, HAPLN1, PPP2R2D, ADCYAP1, RAP2B, RSPO2, NPTX1, ANK3, TENM1, ABCA1, LHX1, MAPK6, SMARCA4,
KIT, AXIN2, SETD3, TRIO, EPHA5, HIPK2, STAT6, LNPEP, PAPPA2, THAP1, MARCHF7, PTPN5, CTDSPL2, CREB1, BCL11B, WEE1, TSPAN5, NANOS1, ANKS1A, GATA3, FAM168A, PKNOX1, MBTPS2, REV1, AL162407.1,
AMMECR1, PCDH10, POU3F1, CNOT1, APLP2, SLC23A2, MEIS2, FST, TANC1, KPNA2, SCAMP1, RREB1, PAX5, MED13, MORC3, CGGBP1, APPBP2, SLC45A3, TP53INP2, GLI2, POU2F1, COX7C, SLC20A2, IPO8, DPP10,
PAFAH1B1, ARRDC3, LSM14B, ELFN2, RBM25, AFAP1, MSI1, BZW1, NKRF, TRIM44, RALBP1, PIK3C2A, DLC1, HIPK3, ZFAND4, DGCR2, TMEM161B, KCNK12, DDHD1, MED14, ADGRL2, DOCK3, ATAD2B, ZNF507, DRP2,
VEZT, ETS1, ZBTB20, DYRK2, HNRNPAB, PDE7A, RASA1, HYCC2, BCLAF3, BNC2, ZC2HC1A, CELF2, CAMK2D, ANKRD28, USP46, ZC3H6, IDH2, TBC1D14, JAKMIP3, FN1, SLC4A4, PCDH18, BBC3, XYLT1, SOCS7,
SEC62, FAM76B, PAX8, TIMM8A, EPN2, NOG, KBTBD2, CDC42EP3, NCOA2, GALNT1, PLPPR5, ZC3H12A, PPP2R2A, KDM6A, GNAI3, AFDN, ZC3H12C, LRATD1, PGRMC2, SLC35A3, PSD2, SRSF10, GET4, SETD5, KHDRBS2,
FAM199X

Predicted targets whose best site is 7mer-m8 (231):
ASIC1, STAG2, FGFR3, SUB1, NACA, STAU2, EED, PPP2R5E, METTL24, CPEB3, ADCY6, DDX3Y, RANBP6, SLTM, HNRNPF, PLXNA2, UBE2Q1, GLCCI1, STK25, SMIM14, KPNA1, PTCHD1, PNISR, TEAD3, CBLB,
TLK2, STK4, N4BP1, XRRA1, ANKZF1, SCN3B, SLA2, KLF2, ITPRIPL2, FIGN, PAK3, DAG1, SGPL1, ENSG00000251537, ANKRD52, EXOC5, ATOSA, GLRA2, DDX3X, XPR1, DERL2, JAZF1, SIK2, CHST11, TCIM,
FA2H, FBXW11, LRRFIP2, UNKL, RRM1, ZNF385B, PRKG1, DHX37, USP6, DCUN1D3, KIF2A, ID4, ASXL3, BAZ2A, LRRC4, ETV5, VHL, ARHGAP1, AKT3, TERF2, CDH11, C1orf52, PLCG1, ZIC1, APPL1,
NUDT11, RHOQ, KCNB2, IPO5, SURF4, ELL, STIM2, KMT5B, TTYH3, NDFIP1, XKR6, ASPNAT, CNTN5, NOL4L, CERS6, FBXO30, LHX9, PSPC1, CXADR, CCNT2, AFF4, ZNF207, HSPA13, ONECUT2, IFFO2,
EDEM3, CDK18, SGMS2, C4orf54, RIN2, TAP1, FAM78A, CTCF, SRPK2, DESI2, MXD1, LRCH1, PAG1, SZRD1, G3BP2, MEPCE, PIK3C2B, TMEM167A, MARCHF1, YES1, SSH1, MYRIP, LRATD2, PACRG, PRR3,
KDM5A, ANKRD44, MNX1, PDLIM2, YAF2, L3MBTL3, DOT1L, SOWAHA, IL13, MGAT5, FOXO1, GDPD5, DNAJC16, REL, GNB1, CLDN11, IRF2BP2, FOXP4, LONRF2, CHRM3, FAM222B, ADAM19, SPOP, ZKSCAN8, GRIN2A,
PCDH8, SKOR1, TSC22D1, ANGPTL2, BEND4, ARHGEF39, RAB15, CCNJ, KLF8, SLCO5A1, NAP1L1, PLCB1, METTL8, THRB, RIMBP2, ERLIN2, CLCN3, ERP44, MAPK1, NFIB, EPB41L1, IGFBP5, SMARCD1, ZNF532, RIC1,
ROR1, NEGR1, SLC6A11, ADAMTS10, SSBP2, NCOA6, CERS2, CDK5R1, SOX9, MICAL2, HNRNPA0, PYGO1, HNRNPA3, GSR, SLC5A3, JUNB, NR4A3, PRP4K, TRIB1, TMEM68, LONRF1, QKI, GAB1, TMEM178B, TMEM170B,
TMEM135, MDM4, PURA, HAS2, ANXA2, TRPC4, GMPS, SH3RF1, UBE2W, SPATA2, CCDC144A, OGT, GSE1, RHOT1, C3orf80, RANBP1, ITGA8, HOXD4, CAMK2G, CLCC1, WSB2, CHD2, VTI1A, ARFGEF3, TRPV3,
DNMT3A, SAP30L, LMNB1, GCC2, ADCY5, UBE2D3

Predicted targets whose best site is 8mer (374):
ELOC, LONRF3, PRKCE, NR6A1, UBE2F, ADAMTS17, KLF7, CAV3, KCNH7, RAB39B, TET2, TIA1, PIP5K1C, REV3L, ATXN1L, ADRB1, AP3S1, ENY2, MBNL1, KATNIP, AC068987.1, C17orf75, PPTC7, ABHD17C, KCTD12,
ATXN1, SH3PXD2A, DUSP1, FAM222A, RYR3, BICC1, CEBPA, ZMYM2, JAKMIP2, SCN2A, ITGA3, SMAP1, MAP3K9, KDM3B, ASPN, EYA1, ZNF148, PALM2, CHIC2, ESCO1, MOB4, EMSY, EMP2, OTUD3, ZNF24,
TCF4, LARP1, RAB1A, ZNF827, TECTA, RXRB, PTGS2, TNKS2, TNRC6B, DLGAP3, IKZF2, BEGAIN, ZCCHC2, ZFP36L2, TULP4, KLF6, CDS2, FLRT2, SGIP1, NACC2, FBN2, HSPE1-MOB4, STX6, SH2B3, PHF20L1,
PRKAA1, ENSG00000197991, FEM1B, SULT4A1, SYNGAP1, DMXL2, TAL1, CCDC170, KCNN3, ASAP1, SV2C, ZSWIM6, ZNF618, ABHD17B, PROX1, ZBTB21, MAGI2, APP, CHD1, AGAP1, GABRB2, RAP2C, PIEZO1, FBXW7, PALS1,
RAB3GAP2, NOVA1, CXXC4, GCLM, SORL1, TGFBR3, PBX3, PPARGC1B, LRRN1, SGPP2, NPNT, SASH1, POLH, HEG1, ACVR1C, ROBO2, INO80D, GFRA1, MMP15, DLG5, UBE2A, PAPOLG, ZBTB5, SCN8A, ENPP2,
TDG, PPFIA1, CDH8, RBBP7, TMEM65, FAT3, TGFBR1, COL12A1, DYRK1A, TIAM2, ZNF770, CACNB2, ETNK1, TENT5A, JDP2, SOCS5, CTTNBP2, CMIP, PHLDA1, MEX3B, MRTFB, ARAP2, LRP2, BCL9, NUFIP2,
MRGBP, CDK8, PROK2, MLEC, FLRT3, ADAMTS3, NEK7, SVIP, MECP2, LRCH2, STC1, PUM2, BMAL2, GRAMD4, MSI2, PPFIA4, SPRED1, ATG4D, BRD4, RAB5A, RAC1, COTL1, SYT14, UBR7, MTX3,
KDM6B, ARHGAP18, ANKRD17, CREBRF, AJAP1, CABCOCO1, DCBLD2, STK38L, ARID1A, DDIT4, ABCC5, SLC39A10, NRK, MITF, CASTOR2, ATF7IP, SACM1L, PDS5B, MTSS2, EBF2, UBE2D1, STMN1, FRYL, DR1, ZDHHC20,
SRGAP1, DNAJC15, BCL2L11, DSTYK, SOCS2, SMARCA1, POGZ, RANBP9, ZBED4, MGAT4A, MCL1, KAT7, PCDH7, CADM1, EFNA5, GID4, MTMR2, ATRX, KLF3, PHACTR2, NEUROD1, CBFA2T2, FEM1C, SLITRK2, SIX4,
ZBTB34, PLEKHG1, NAA25, ARHGEF3, TSHZ3, MEF2D, RALGPS2, PRELID3B, PIKFYVE, IKZF4, CARNMT1, STAMBP, H2AZ2, MIGA1, ERO1A, TRERF1, PSD3, UBN2, RAP1B, GRSF1, SINHCAF, CILK1, MAML3, ZBTB7C, TNPO1,
SLC33A1, AGFG1, FOS, TBC1D12, KCNA5, SLC1A1, ELN, TRIM24, MARK1, BEAN1, SIM1, ZFAND3, RAB30, ZDHHC21, SHISA6, ZNF217, HIVEP3, ENSG00000260007, KIF5B, ZEB1, PDE4D, HTRA3, ADAMTSL3, RFX3, GDE1,
ZCCHC9, RNF38, MON2, PELO, GJA1, TOGARAM1, PDE4A, WNK3, USP47, DMBX1, DIP2C, KAT6B, USP38, RCN2, ZNF469, DIP2B, MTCL1, TGFA, RASD2, ZMAT3, MFSD6, HELZ, PURB, SLC12A2, MAGI1,
ACVR2B, TNRC18, SEL1L, BBX, ZNF746, ANKRD11, ZBTB41, LCOR, DMRTA1, UBE2D2, PDE9A, PITPNB, ATP2B2, BICD2, FZD4, RAB4A, CCDC68, BTBD3, HGF, EZH2, CDYL, HAPSTR1, COL10A1, KCNA1, GSK3B,
DCAF7, GPR85, BCL9L, JAK2, UNC79, UHMK1, PANK3, TANC2, CEP350, AGPAT3, AGO3, EMP1, SOX11, UGGT1, PTCH1, SESN3, FZD6, MORN4, NEXMIF, SYNCRIP, RORA, PTBP3, CALML4, CPEB2, SGK1,
NLK, MYCN, NR1D2, DIPK2A, PRRC2C, ZFHX4, KBTBD8, NSD1, CDH5, FAM217B, SMARCA5, SLC19A2, AEBP2, SFPQ, ARID5B, C10orf88, LANCL3, OTUD4, GABBR2, TMEM132D, C11orf87, ZNF654, BICRA, ERBIN
